Organism: Mus musculus
Source: miEAA, miRTarBase mature

microRNAs (1):
- mmu-miR-190a-5p

microRNA set: Rfxap
